spinal neuromere
Danio rerio, Alliance of Genome Resources curated wild-type expression

Identifier: ZFA:0001332
Synonyms: spinal cord segment; spinal neuromeres
Parent terms: is a neuromere; is a multi-tissue structure; part of spinal cord
Aspect: zebrafish anatomy

Genes expressed here (1):
- neurog1 (neurogenin 1): (Pharyngula:Prim-5, RNA in situ) PMID:9733104
